Phenotype: venous blood vessel morphogenesis
Species: Danio rerio
Database: ZFIN single-gene phenotypes, by affected structure or process
Description: The process in which the anatomical structures of venous blood vessels are generated and organized. Veins are blood vessels that transport blood from the body and its organs to the heart.
Identifier: GO:0048845
Synonyms: venous morphogenesis
Parent terms: is a blood vessel morphogenesis; part of venous blood vessel development
Aspect: biological process

Genes whose perturbation gives this phenotype (7):
- flt4 (fms related receptor tyrosine kinase 4): (disrupted) WT + MO1-flt4 ZDB-PUB-091023-30
- tnnt2a (troponin T type 2a (cardiac)): (disrupted) WT + MO1-tnnt2a ZDB-PUB-091023-30
- plxnd1 (plexin D1): (decreased process quality) mu240Tg + MO2-plxnd1 ZDB-PUB-161102-8; (decreased process quality) s843Tg + MO2-plxnd1 ZDB-PUB-161102-8
- nrp1a (neuropilin 1a): (decreased process quality) nrp1a<hu10012/hu10012>; s843Tg ZDB-PUB-161102-8; (decreased process quality) mu240Tg + MO1-nrp1a ZDB-PUB-161102-8; (decreased process quality) mu240Tg + MO2-nrp1a ZDB-PUB-161102-8
- bmpr2a (bone morphogenetic protein receptor type 2a): (disrupted) s843Tg + MO3-bmpr2a ZDB-PUB-110602-1
- bmpr2b (bone morphogenetic protein receptor type 2b): (disrupted) s843Tg + MO3-bmpr2b ZDB-PUB-110602-1
- sema3d (sema domain, immunoglobulin domain (Ig), short basic domain, secreted, (semaphorin) 3D): (decreased process quality) mu240Tg + MO2-sema3d ZDB-PUB-161102-8; (decreased process quality) sema3d<mu268/mu268>; mu240Tg ZDB-PUB-161102-8; (decreased process quality) s843Tg + MO2-sema3d ZDB-PUB-161102-8; 1 more
